Organism: Macaca mulatta
Source: Gene Ontology annotations
Aspect: biological process
Evidence codes: IEA electronic annotation; ISS sequence or structural similarity

Genes annotated directly (1):
- HPN (hepsin): involved in, ISS; IEA

Genes annotated directly: involved in, IEA (16):
- CCNT1 (cyclin T1)
- CDK9 (cyclin dependent kinase 9)
- CHD1 (chromodomain helicase DNA binding protein 1)
- CTDP1 (CTD phosphatase subunit 1)
- EP300 (E1A binding protein p300)
- JUN (Jun proto-oncogene, AP-1 transcription factor subunit)
- LEF1 (lymphoid enhancer binding factor 1)
- NUCKS1 (nuclear casein kinase and cyclin dependent kinase substrate 1)
- RRP1B (ribosomal RNA processing 1B)
- SMARCA4 (SWI/SNF related, matrix associated, actin dependent regulator of chromatin, subfamily a, member 4)
- SMARCB1 (SWI/SNF related, matrix associated, actin dependent regulator of chromatin, subfamily b, member 1)
- SNW1 (SNW domain containing 1)
- SP1 (Sp1 transcription factor)
- TAF11 (TATA-box binding protein associated factor 11)
- TFAP4 (transcription factor AP-4)
- ZNF639 (zinc finger protein 639)

GO term: host-mediated activation of viral transcription
A process in which a host organism initiates, promotes, or enhances the normal execution of viral transcription, the synthesis of either RNA on a template of DNA or DNA on a template of RNA.
Identifier: GO:0043923
Synonyms: positive regulation by host of viral transcription; positive regulation of viral transcription by host
Parent terms: is a host-mediated perturbation of viral transcription; is a host-mediated activation of viral process
